# Cdpc, Kidney

Organism: Mus musculus
Source: singleCellBase
Tissue: Kidney

Markers, PMID 32673289 (2):
Aqp2, Fxyd4

Papers: Fluid-electrolyte homeostasis requires histone deacetylase function
